# vegetative growth: decreased (sirolimus)

Organism: Saccharomyces cerevisiae S288C
Source: Saccharomyces Genome Database phenotype annotations

Genes whose perturbation gives this phenotype (2):
- BMH2 (14-3-3 family protein BMH2): null, classical genetics, sirolimus is rapamycin PMID:22785534
- BMH1 (14-3-3 family protein BMH1): null, classical genetics, sirolimus is rapamycin PMID:22785534

Parent terms: is a vegetative growth: decreased
